Organism: Homo sapiens
Source: miEAA, miRBase Family precursor

microRNAs (2):
hsa-mir-4662a hsa-mir-4662b

microRNA set: mir-4662
